Organism: Caenorhabditis elegans
Source: WormBase anatomy annotations

Genes expressed here (3):
- egl-18 (Putative transcription factor egl-18): WBPaper00004833
- elt-6 (Transcription factor elt-6): WBPaper00040986; WBPaper00004833
- hlh-2 (Helix-loop-helix protein hlh-2): WBPaper00002826

Genes expressed here: WBPaper00040986 (19):
C25D7.10, cdc-5L, ceh-21, ceh-41, die-1, egl-27, hlh-1, hnd-1, lin-26, myrf-2, nhr-49, pal-1, R144.3, saeg-2, sdz-28, sup-37, tbx-8, tbx-9, zip-8

Structure: MSppppa
embryonic cell
Identifier: WBbt:0006218
Parent terms: is a embryonic cell
